Organism: Homo sapiens
Source: Gene Ontology annotations
Aspect: biological process
Evidence codes: IBA biological aspect of ancestor; IDA direct assay; IEA electronic annotation; IMP mutant phenotype; ISS sequence or structural similarity; NAS non-traceable author statement; TAS traceable author statement

Genes annotated directly (18):
- AMOT (angiomotin): involved in, TAS PMID:16043488
- CDH2 (cadherin 2): involved in, ISS; IBA; IEA
- CDH5 (cadherin 5): involved in, IMP (occurs in endothelial cell of umbilical vein) PMID:23288152; IBA
- CLDN5 (claudin 5): involved in, IMP (occurs in microvascular endothelial cell) PMID:23288152
- DSG1 (desmoglein 1): involved in, NAS PMID:12485422
- FLCN (folliculin): involved in, ISS; IEA
- FLOT1 (flotillin 1): involved in, IEA
- FSCN1 (fascin actin-bundling protein 1): involved in, IDA PMID:9571235
- GJA4 (gap junction protein alpha 4): involved in, TAS PMID:7680674
- GJC1 (gap junction protein gamma 1): involved in, TAS PMID:7966354
- LIM2 (lens intrinsic membrane protein 2): involved in, NAS PMID:2584203
- NR1H4 (nuclear receptor subfamily 1 group H member 4): involved in, IEA
- PARD6B (par-6 family cell polarity regulator beta): involved in, TAS PMID:12545177
- PKP4 (plakophilin 4): involved in, ISS; IEA
- TJP1 (tight junction protein 1): involved in, TAS PMID:8486731
- TLN1 (talin 1): involved in, TAS PMID:15494027; IEA
- TLN2 (talin 2): involved in, TAS PMID:15494027; IEA
- TRPV4 (transient receptor potential cation channel subfamily V member 4): involved in, ISS; IEA

Genes annotated directly: involved in, IBA (20):
CDH1, CDH10, CDH11, CDH12, CDH13, CDH15, CDH17, CDH18, CDH19, CDH20, CDH22, CDH24, CDH26, CDH3, CDH4, CDH6, CDH7, CDH8, CDH9, CDHR3

Further genes annotated to more specific terms (73):
- ABI2 (abl interactor 2)
- ACTB (actin beta)
- ACTG1 (actin gamma 1)
- AFDN (afadin, adherens junction formation factor)
- ANK2 (ankyrin 2)
- APC (APC regulator of Wnt signaling pathway)
- ARL2 (ARF like GTPase 2)
- CD9 (CD9 molecule)
- CLDN1 (claudin 1)
- CLDN11 (claudin 11)
- CLDN18 (claudin 18)
- CLDN19 (claudin 19)
- CLDN3 (claudin 3)
- CLDN6 (claudin 6)
- CLDN9 (claudin 9)
- CNTNAP1 (contactin associated protein 1)
- CTNNA1 (catenin alpha 1)
- CTNNB1 (catenin beta 1)
- DLG1 (discs large MAGUK scaffold protein 1)
- DSG2 (desmoglein 2)
- DSG3 (desmoglein 3)
- ECT2 (epithelial cell transforming 2)
- EPB41L3 (erythrocyte membrane protein band 4.1 like 3)
- EPHB2 (EPH receptor B2)
- ESAM (endothelial cell adhesion molecule)
- FBF1 (Fas binding factor 1)
- FER (FER tyrosine kinase)
- FRMPD2 (FERM and PDZ domain containing 2)
- GJA1 (gap junction protein alpha 1)
- GJA5 (gap junction protein alpha 5)
- GJB1 (gap junction protein beta 1)
- GJB2 (gap junction protein beta 2)
- GJB6 (gap junction protein beta 6)
- GJD3 (gap junction protein delta 3)
- GRHL2 (grainyhead like transcription factor 2)
- HIPK1 (homeodomain interacting protein kinase 1)
- ILDR1 (immunoglobulin like domain containing receptor 1)
- JAM3 (junctional adhesion molecule 3)
- JUP (junction plakoglobin)
- LSR (lipolysis stimulated lipoprotein receptor)
- MARVELD2 (MARVEL domain containing 2)
- MARVELD3 (MARVEL domain containing 3)
- MICALL2 (MICAL like 2)
- MPDZ (multiple PDZ domain crumbs cell polarity complex component)
- MPP7 (MAGUK p55 scaffold protein 7)
- NPHS1 (NPHS1 adhesion molecule, nephrin)
- OCEL1 (occludin/ELL domain containing 1)
- OCLN (occludin)
- PAK2 (p21 (RAC1) activated kinase 2)
- PARD3 (par-3 family cell polarity regulator)
- PATJ (PATJ crumbs cell polarity complex component)
- PDCD6IP (programmed cell death 6 interacting protein)
- PECAM1 (platelet and endothelial cell adhesion molecule 1)
- PIP5K1C (phosphatidylinositol-4-phosphate 5-kinase type 1 gamma)
- PKN2 (protein kinase N2)
- PKP1 (plakophilin 1)
- PKP2 (plakophilin 2)
- PKP3 (plakophilin 3)
- POF1B (POF1B actin binding protein)
- PRKCA (protein kinase C alpha)
- PTPRO (protein tyrosine phosphatase receptor type O)
- RAB13 (RAB13, member RAS oncogene family)
- RAMP2 (receptor activity modifying protein 2)
- RHOA (ras homolog family member A)
- RHOC (ras homolog family member C)
- SLC39A9 (solute carrier family 39 member 9)
- SMAD7 (SMAD family member 7)
- STRN (striatin)
- TBCD (tubulin folding cofactor D)
- UGT8 (UDP glycosyltransferase 8)
- VCL (vinculin)
- WDR1 (WD repeat domain 1)
- ZNF703 (zinc finger protein 703)

GO term: cell-cell junction assembly
The aggregation, arrangement and bonding together of a set of components to form a junction between cells.
Identifier: GO:0007043
Synonyms: intercellular junction assembly
Parent terms: is a cell junction assembly; is a cell-cell junction organization
Child terms with annotated genes: desmosome assembly (8); gap junction assembly (8); paranodal junction assembly (5); adherens junction assembly (14); filtration diaphragm assembly (2); apical junction assembly (38); tight junction assembly (39)
